microRNA set: Rab34
Species: Mus musculus
Database: miEAA, miRTarBase mature

microRNAs (2):
mmu-miR-124-3p, mmu-miR-15a-5p
